Organism: Homo sapiens
Source: Harmonizome dataset Pathway Commons Protein-Protein Interactions
Set type: interacting protein
Association: protein-protein associations from low-throughput or high-throughput protein-protein interaction data
Measurement: association by data aggregation

Genes (884):
ABI1 ABR ACACA ACAP2 ACSF2 ACTA1 ACTB ACTBL2 ACTC1 ACTG2 ADRM1 AFDN AGER AGK ALYREF ANAPC7 ANKFY1 ANXA1 ANXA2 ANXA6 ANXA9 AP1S1 AP2A1 AP2A2 AP2B1
AP2M1 AP3B1 AP3B2 AP3D1 AP3M1 AP3S1 APLP1 APPL2 ARAF ARAP1 ARAP3 ARCN1 ARF6 ARFGEF1 ARFGEF2 ARFRP1 ARHGAP1 ARHGAP12 ARHGAP17 ARHGAP18 ARHGAP20 ARHGAP21 ARHGAP32 ARHGAP8 ARHGEF1
ARHGEF10L ARHGEF11 ARHGEF12 ARHGEF2 ARHGEF26 ARHGEF6 ARL15 ARL2 ARL5A ARL6IP1 ARL8B ARPC5 ARPC5L ARR3 ARRB1 ARRB2 ASAP1 ASAP2 ATG3 ATP5F1A ATP5F1B ATP6V0C ATP6V1A ATP6V1B2 ATP6V1C2
ATP6V1D ATP6V1E1 ATP6V1H ATR AURKB BACH2 BAIAP2 BCAP31 BCLAF1 BCR BIN1 BLOC1S1 BLOC1S2 BLOC1S4 BNIP1 BOLA2 BSN C1QBP CAB39 CALD1 CALM1 CALR CAMK2D CAPN1 CAPZA1
CAPZA2 CASK CBL CBLB CCT6A CD2AP CDC23 CDC42 CDC42BPB CDC42BPG CDC42SE2 CDIPT CDK1 CDK11A CDK13 CDK2 CDK3 CDK4 CDK5 CDK6 CDK7 CDK9 CENPF CFL1 CHEK1
CHMP6 CHP1 CHUK CIB1 CISD2 CKAP4 CKAP5 CLASP2 CLCN7 CLIC1 CLN5 CLNS1A CLPB CLTA CLTB CLTC CNGA3 COG3 COG4 COG5 COPB1 COPB2 COPE COPRS COPZ1
CPA1 CPLX1 CPNE1 CPNE8 CSK CSN2 CSNK1A1L CSNK1D CSNK1E CSNK2A1 CSNK2A2 CSRP1 CTNNA1 CTNND1 CTPS1 CTSA CTTN CUL5 CUX1 DBN1 DCD DCTN2 DDX1 DDX3X DDX5
DGKE DGKG DGKH DGKQ DGKZ DHRS2 DHX15 DIAPH1 DKC1 DMD DNAH3 DNM1 DNM1L DNM2 DNM3 DOCK1 DOCK4 DOCK5 DOP1B DPY30 DTNBP1 DUSP3 DYNC1H1 DYNC1I2 DYNC1LI1
DYNC1LI2 DYNLL1 DYNLRB1 ECHS1 ECSIT EEF1A1 EEF1A2 EEF2 EFTUD2 EGFR EHD1 EHD4 EIF2AK4 EIF3E EIF3I EIF4A3 EIF4B ELMO2 ELMO3 EPB41L2 EPB41L3 EPB41L5 EPHB2 EPS15L1 ERBB3
ERBIN ERGIC1 ERGIC2 ERH ERLIN2 ERRFI1 EXOC1 EXOC2 EXOC3 EXOC4 EXOC5 EXOC6 EXOC7 EXOC8 EXPH5 FASN FAU FBL FBXO6 FERMT1 FGD3 FGD4 FGD6 FIG4 FLII
FLNA FNBP1L FOS FRS2 G3BP1 G3BP2 GAB1 GAB2 GADD45GIP1 GALC GAPDH GAPVD1 GAREM1 GAREM2 GBA1 GBF1 GCH1 GDI2 GIT1 GM2A GNA11 GNAQ GOLGA7 GOLIM4 GOLPH3
GOLPH3L GOLT1B GOPC GOSR1 GOSR2 GPRC5A GRB2 GRTP1 GSK3B GSN GTPBP1 H1-1 H1-10 H1-2 H2AC13 H2AC21 H2AX H2BC17 H3-3A H4C6 HACD3 HAUS1 HAUS3 HAX1 HDAC2
HDLBP HGS HIP1 HIP1R HLA-B HNRNPA0 HNRNPA1 HNRNPA3 HNRNPC HNRNPD HNRNPF HNRNPH1 HNRNPH2 HNRNPK HNRNPM HNRNPR HNRNPU HOOK1 HOOK2 HSP90AA1 HSP90AB1 HSPA1B HSPA1L HSPA5 HSPA6
HSPA7 HSPA8 HSPA9 HTATSF1 HTT HUNK IFNB1 IGF2BP1 IGF2BP2 IKBKB IKBKG ILF2 ILF3 ILK INA INPPL1 IRAK1 IRF9 IRS1 IRS2 IRS4 ISG15 IST1 ITPK1 JAK1
KCNAB1 KCTD3 KHDRBS1 KIF11 KIF26A KIF2C KIF3A KIF5B KIRREL1 KLC1 KLC2 KLC4 KNTC1 KPNB1 KRT18 KTN1 LAMP1 LAMP2 LAMTOR3 LANCL1 LBR LEMD3 LEO1 LIMA1 LIMD1
LIN7C LRBA LRP11 LRP1B LRP4 LSG1 LYN MAD2L1 MAGEA6 MAGOH MAP1B MAP1S MAP2K2 MAP2K3 MAP2K4 MAP3K1 MAP3K14 MAP3K7 MAP4K3 MAP4K5 MAPK1 MAPK13 MAPK14 MAPK3 MAPK8
MAPKAPK2 MARK3 MCM2 MCM3 MOB1A MOB1B MON2 MOSPD2 MPRIP MSN MTOR MVB12A MVP MYCBP MYH1 MYH10 MYH9 MYL12B MYL6 MYO1C MYO6 MYOCD MYOF NAA10 NAAA
NAGLU NAP1L1 NAPA NAPG NCAPG NCKAP1 NCSTN NDUFS1 NEDD1 NEK6 NEK9 NEU1 NF1 NF2 NIBAN2 NISCH NKIRAS2 NKTR NOLC1 NONO NOP10 NOP56 NOS2 NPM1 NRAS
NSF NSUN2 NUCLEOLIN NUDC ODR4 OSBP OSBPL11 OSBPL3 OSBPL8 OXSR1 P4HB PABPC1 PABPC3 PABPC4 PACSIN2 PAK5 PAN2 PCTP PCYOX1 PDCD4 PDE4D PDS5A PDS5B PDZD8 PFKFB3
PGAM5 PHKA2 PHLDA2 PHLDA3 PI4KA PICK1 PIK3AP1 PIK3C2A PIK3C2B PIK3CA PIK3CB PIK3R1 PIK3R2 PIK3R3 PIK3R4 PITPNA PITPNM1 PKM PLA1A PLA2G4A PLCG1 PLEK2 PLEKHA1 PLEKHF2 PLIN3
PMF1 POLR1A POLR1B POLR1C POLR1E POLR1F POLR1G POLR2E POTEKP PPIA PPM1A PPP1CA PPP1CC PPP1R12A PPP2CA PPP2R1A PPP2R1B PPP2R2A PPP5C PPT1 PRKAA1 PRKAB1 PRKAG1 PRKAR1A PRKAR2A
PRKCD PRKCI PRKDC PRMT1 PRMT5 PRP4K PSAP PSEN1 PSTPIP2 PTBP1 PTCH2 PTK2 PTK2B PTP4A1 PTPN1 PTPN11 PTPN12 PTPN18 PTPN6 PTPN9 PTPRJ RAB11FIP5 RAB13 RAB18 RAB1A
RAB1B RAB20 RAB21 RAB25 RAB2A RAB35 RAB3GAP2 RAB43 RAB5A RAB5B RAB7A RAB8A RAB9A RABL2A RAC1 RADIL RALA RALB RANBP1 RANBP9 RANGAP1 RAP1A RAP1GDS1 RAP2B RASGRP1
RB1 RBBP6 RBM10 RBX1 REPS1 RGS3 RHEB RHOA RHOF RHOG RHOT1 RHOT2 RIC8A RIN1 RINT1 RMND1 RNF20 RNF40 ROCK1 RPA1 RPL11 RPL12 RPL14 RPL15 RPL18
RPL19 RPL21 RPL22 RPL26 RPL28 RPL3 RPL30 RPL31 RPL35 RPL35A RPL36 RPL4 RPL6 RPL7 RPL7A RPLP0 RPLP1 RPLP2 RPN2 RPS13 RPS17 RPS19 RPS2 RPS3 RPS3A
RPS4X RPS6 RPS6KA1 RPS6KA3 RPS6KA4 RPS6KA5 RPS7 RPS8 RRAS RRAS2 RSU1 RUFY1 S100A8 S100A9 SACM1L SAG SCAMP1 SCAMP2 SCAMP3 SCAMP4 SCARB2 SCFD2 SCYL1 SCYL2 SDC3
SDF4 SDHA SEC22B SEC31A SEC61A1 SEC61B SEC61G SEL1L SELENBP1 SEPTIN10 SEPTIN11 SEPTIN2 SEPTIN7 SEPTIN8 SEPTIN9 SERBP1 SF3B1 SF3B2 SF3B3 SFPQ SFT2D2 SGK3 SH2D3A SH2D5 SH3BP1
SH3GL2 SH3GLB1 SH3GLB2 SH3PXD2A SH3PXD2B SHC1 SHD SIGMAR1 SIRPA SKP1 SLAIN2 SLC25A13 SLC25A5 SLC25A6 SLC30A9 SMAD2 SMAD4 SMC1A SMC3 SMC4 SNAP23 SNAP29 SNAPIN SNF8 SNRPD1
SNRPD2 SNTB2 SNX1 SNX12 SNX13 SNX14 SNX15 SNX17 SNX18 SNX2 SNX27 SNX3 SNX4 SNX5 SNX6 SNX7 SNX8 SNX9 SOS1 SOS2 SPC25 SPIN1 SPIN3 SPINDOC SPTAN1
SPTBN1 SRPK2 SRRM2 STAM STAMBP STARD7 STAT1 STAT3 STAT5A STAT5B STAT6 STEAP3 STK38 STK38L STK39 STOML2 STX12 STX17 STX18 STX3 STX4 STX5 STX7 STXBP2 STXBP3
STXBP5 SUMO1 SUMO2 SUMO3 SYK SYNJ1 SYNJ2BP TAB1 TAGLN2 TAOK1 TAOK3 TAP1 TAP2 TBC1D1 TBC1D10B TBC1D15 TBC1D17 TBC1D4 TBC1D9B TCOF1 TEC TELO2 TGFBRAP1 THRAP3 TJP2
TLN1 TM9SF1 TMED1 TMOD3 TMPO TNFAIP8 TNK1 TPM4 TRAPPC3 TRAPPC4 TRAPPC5 TRIM28 TRPV4 TSC1 TSG101 TTC19 TTI1 TTN TTYH2 TUBA1A TUBA1C TUBA3C TUBA4A TUBA8 TUBB
TUBB2A TUBB3 TUBB4A TUBB4B TUBGCP2 TXLNA UBA52 UBA7 UBB UBC UBE2E2 UBL7 UBR5 UNC93B1 URGCP USE1 USO1 USP24 USP9X VAC14 VAMP3 VAPA VAPB VASP VAV2
VAV3 VCP VHL VIL1 VIM VPS11 VPS16 VPS18 VPS25 VPS26A VPS28 VPS29 VPS33A VPS33B VPS35 VPS36 VPS37B VPS39 VPS45 VPS51 VPS52 VRK1 VTA1 WASH2P WASHC4
WASHC5 WASL WDFY1 WDFY3 WDR26 WDR44 WDR6 WDR77 WEE1 WIPF1 WIPF2 WIPF3 WLS XPO4 XPO7 XPOT XRCC5 XRCC6 YBX1 YBX3 YES1 YIF1A YKT6 YWHAB YWHAE
YWHAG YWHAH YWHAQ YWHAZ ZFPL1 ZRANB2 ZW10 ZWILCH ZYX

Gene set: PPM1B
protein phosphatase, Mg2+/Mn2+ dependent, 1B. The protein encoded by this gene is a member of the PP2C family of Ser/Thr protein phosphatases. PP2C family members are known to be negative regulators of cell stress response pathways. This phosphatase has been shown to dephosphorylate cyclin-dependent kinases (CDKs), and thus may be involved in cell cycle control. Overexpression of this phosphatase is reported to cause cell-growth arrest or cell death. Alternative splicing results in multiple transcript variants encoding different isoforms. Additional transcript variants have been described, but currently do not represent full-length sequences. [provided by RefSeq, Jul 2008] (NCBI Entrez Gene Database, 5495)
Link: http://www.ncbi.nlm.nih.gov/gene/5495
